# PMC6888741 F2

Organism: Homo sapiens
Source: Enrichr library PFOCR Pathways 2023
Set type: genes read from a pathway figure of a published paper
Resource: https://pfocr.wikipathways.org/

Genes (23):
BAP1, CYLD, OTUB2, OTUD1, UCHL5, USP1, USP11, USP14, USP15, USP16, USP18, USP2, USP20, USP21, USP26, USP33, USP4, USP5, USP6, USP7, USP8, USP9X, USP9Y

Study: PMC6888741
